Transcription factor: TEAD2 (TEA domain transcription factor 2)
Organism: Homo sapiens
Source: ChEA3, ReMap ChIP-seq library
Content: genes near the strongest ChIP-seq peaks of the factor, merged over experiments

Putative targets (1445):
LINC00656 RNA5SP478 DLGAP1-AS2 DLGAP1-AS1 MIR3692 FLT3LG RNU7-181P MIR5194 PPP1R15A PLEKHA4 RPL13A CYRIB TH2LCRR SNORD32A CITED4 SNORD33 SNORD34 SNORD35A PYCR2 RN7SL66P BCR LINC01258 RN7SL3 RNU7-107P SPTAN1
AMN1 RN7SL2 LINC01413 NEMF PTP4A2 LINC01485 MIR6741 ST3GAL2 RPS11 TYW2 TEAD2 DKKL1 PIH1D1 LSM10 BHLHE40-AS1 ALDH16A1 BHLHE40 FPR3 STK40 CD37 MYL12A MYL12B SNORD35B RHOBTB3 IL4
MIR4309 LINC02323 LINC02257 LINC02474 ZKSCAN3 CBX5 MIRLET7A1 HNRNPA1 IL13 MIRLET7F1 MME TUBB1 MAP1LC3B2 ATP5F1E RNU4-27P RNU6-1114P KASH5 FPR1 ZSCAN31 LINC01585 LINC01011 NQO2 LINC02255 MCL1 PCBP1-AS1
PCBP1 FTH1 BEST1 RNU6-23P MIRLET7D TSC22D2 MIR150 SLC6A16 RNU7-171P GMPR RN7SL668P RNU5B-3P CSF2 BCAS4 ADAMTSL4-AS1 PICALM LEFTY2 KIFC1 CTSZ ADK AP3M1 RN7SL390P SLC17A7 FZD5 FAM187B
ZBED1 CILP LEFTY1 SMARCC2 MYL6 ARMC9 RN7SL600P HNRNPF CLPX DHRSX CLIP1-AS1 RARRES2 ACTR3C LRRC61 ZBED10P LINC00926 CHAD RSAD1 LINC01259 TMEM200B BZW2 ANKMY2 RBBP5 LINC02543 TULP2
RNU6-539P MIR145 ZNF426 ZNF426-DT TMSB4X RNU6-282P SERPINB6 DDIT4-AS1 DDIT4 RN7SL473P ENSA NUCB1 CAPN2 MIR143 RHBDF1 MPG FCSK PRELID3B LINC01484 IPO7 MIR6124 FAM89A FXYD4 RNU6-299P MIR6881
SYNJ2-IT1 FCGRT SPATA9 MYL6B TIGAR PTH2 GFY SUMO3 RN7SL470P CYP11A1 SNRPG PCYOX1 CCND2-AS1 HSD17B14 NBEAL2 TIMCC RN7SL371P SDC3 RNU6-1243P NENF PKP4 PATL2 B2M CCDC148 SPG11
IL3 LINC02145 SGK1 LINC00173 LINC01004 SNORD3J PRKCI DNAAF11 C2CD2L ARID4A LATS2 TSLIG1 IFTAP DLGAP4-AS1 NR4A3 LINC01300 SWI5 DYNC2I2 TCTN3 LILRA2 LIFR H4C8 MSANTD4 CFAP298 ANKRD1
TK1 RPS3A PAPSS1 STRIP1 CFAP54 EIF3M HSD3B7 CLPB WDPCP MIR4766 MIR584 ASXL1 RNU6-271P SKA2 COXFA4 AKR1D1 POC1A DNAJB5 NADK2 TBC1D25 KNTC1 RSPH3 TGIF2 RSRC2 SSR3
DHX40 AFMID RBM17 CYBRD1 SRP19 RPL32 BCL7B GLIPR1L1 CREB3L2 DNAJB5-DT MADD RNU5D-1 TBC1D19 NAPEPLD GORAB LRP6 TRIP6 SFT2D2 SMARCA2 ANKRD13C-DT VPS37B WWC2-AS2 SLC34A1 AJUBA HTR5A
TADA1 EIF4A2 MEMO1 CENPF ANKRD13C ARMH4 RBBP4 ZRSR2P1 PSMA3-AS1 AVPI1 ATP6V1A WWC2 NAB2 ZNF609 LINC01134 SNRPC DGCR8 PRR11 CDK5RAP2 RNU1-108P SUPV3L1 VDAC2 KPTN NAPA-AS1 LINC01625
ING4 H3-3B CTDSP2 C1orf174 STN1 GNL3L HM13-AS1 NAA50 PROSER3 CCND2 TRAF4 SPAG7 SLFN12 CCDC137 HLCS MIR7-3HG HSPB6 MIR4522 SAMD9L NEMP1 LINC01732 RNF207 WSB1 DUSP3 LINC02243
GOLGA2 NAGLU SH3TC2 LAMB2 LINC00964 MIR6875 RNU5B-1 SHB ATP5PF ATP8B2 SNORA80D SPART-AS1 NTPCR NPAS4 UNK OXLD1 VPS54 RNA5SP120 SH3TC2-DT UBTD2 OTX1 GSN-AS1 APOE MIR4738 ZNF280D
ZFYVE1 LRRC2-AS1 HPCAL1 CARD8-AS1 MIR7-3 CDK6 THUMPD3 IPPK FZD7 DDX17 TMEM143 NDUFAB1 ABALON NSMAF TGIF2-RAB5IF MIR942 ZBTB47 CCDC12 MALAT1 EHF XIRP1 SRGAP3 E2F3 MIRLET7I SCARNA16
SYNGR4 LINC01465 IER2 BTF3 CARD8 PRRG2 PTPN1 SNORA7A STX10 RHBDD2 MNT TMEM164 UPK1A-AS1 MBD6 SNHG20 SEC14L1 MIR6516 SNORD2 TOR1AIP2 KMT2E MIR1285-2 HTR5A-AS1 RNU6-740P SAT1 DDIT3
C12orf43 KMT2E-AS1 NSFL1C SCARNA21B SNORA63C MAP1S EPOP ELF3 ZNF217 MESTIT1 PLAAT4 CANT1 MAD2L1BP LGALS8-AS1 GABPA MUCL3 CENPO CCDC126 MEI1 RNU6-543P RFC5 LIN28A NBPF1 ADGRF3 HSPA5
CFAP97D1 RNU6-114P AXDND1 SPARC CYP4A22-AS1 RPS19BP1 A2ML1-AS1 LINC00853 PER1 PTRHD1 UBE2F H4C9 GTPBP2 RNU6-1307P FBLN2 RN7SL63P RNU6-777P PDE6H CD300LF DAPK3 UBE2F-SCLY PDK1 MIR6864 ATP13A4 SLC4A9
UAP1L1 OPA1 MPZ ZNF367 LINC02288 SNORD73B MACC1 CXCL2 LINC01888 DCP2 DBP OPLAH TAS2R38 MIR450B PDE6G MIR6865 MIR616 CEP20 ZFAT BLOC1S6 CX3CR1 MIR450A1 UCA1 SNORA77 EPB41
MIR6740 MIR450A2 MEST FLNA DMKN FABP3 RNU4-40P RNU6-506P CETP TMEM219 MIR1248 RNA5SP74 SNORA81 ERMN IRF2BP2 RPL22 PARP16 PKNOX1 RNU6-927P H2AC11 ASAP3 KDM5B TMEM120A ABT1 SAFB2
RNU6-1080P PYCARD HAP1 MIR649 BCL2L1 H2BC11 BSPRY RNU6-838P MIR21 CLINT1 RNASE11 CDK19 AQP10 EGLN3-AS1 MIR6846 RAG2 ZNF331 SNORA63 MAPRE3 MIR542 MIR301A MMP20 FBXO31 PRKAA1 NPHP3-ACAD11
NPHP3 EDARADD ZNF681 CMBL MIR4524B RAB14 ELF3-AS1 MAP1LC3B SNORA4 LINC01398 NKX1-1 NFE2L3 SNORD73A SOX10 C2CD2 RNU6-225P CMTR1 SPATA2L ZDHHC7 RNU6-53P MIR548H3 LINC02274 LINC00963 ORMDL2 POPDC2
SAPCD2 SLC25A21-AS1 SAFB UGGT2 C10orf95 EPS15L1 SARNP SERTAD1 KANK3 CIRBP-AS1 NPHP3-AS1 RCL1 CLN8 HDC IL2RA ZBTB39 PPIA RNU6-732P CCDC174 PCAT6 NUDT19 LINC02004 CALCOCO2 SLC7A4 BICDL2
MIR3619 ASAH1 CLCNKB PYCARD-AS1 ACKR3 SLC68A1 ADGRF1 RCSD1 TCEANC SLC25A17 SMIM10 MIB2 TTLL4 LINC01816 FAM174B UPK1A SLC25A21 NXF3 WDR31 ANKS6 TOR1AIP1 PHAF1 GLRX2 MRPL33 RN7SL36P
ZNF584 MIR4534 VPS9D1-AS1 LINC01768 SULT2A1 RNU6-686P ZNF770 MIR3618 S100A10 SLC35F6 CENPA AQP4-AS1 RNA5SP298 ZBTB38 RNF213 RNU6-341P BORCS8-MEF2B SCARA5 MIR1306 RFXANK GAB2 DPAGT1 CIRBP C12orf76 LINC01273
ZNF394 C10orf95-AS1 MIR6855 A2ML1 LAMB3 CBX4 GCNT1 BORCS8 SYT7 XXYLT1-AS2 LINC00567 SEC63 AP2S1 SLC38A1 RN7SL372P H2AX SDHC HMGA1P4 MIR3137 CLCA1 MIR5189 MIR335 AIMP2 MRPS35 RN7SL39P
LINC02560 TRIM72 SLC30A1 PMS2 SNU13 IGLV4-69 MBOAT4 LINC02577 ANKRD33 ACKR5 GPAT4 MIR637 PLA2G4E-AS1 EMILIN2 CLNS1A EGFLAM REP15 TAP1 SPSB1 RNA5SP493 LINC00243 TIA1 RN7SL709P C2orf42 EHD4
SLC12A5-AS1 KCTD1 FANCC DCP1A HCFC1R1 CPEB4 APOC1 SLC33A1 FAM131B MIR8083 MORC3 EMD SPN RN7SL203P ZNF33B LINC01890 SRRT THOC6 HAAO RN7SL399P SLC12A5 RNU5A-1 BMF-AS1 TDP2 ACOT13
PRX CYB5R4 LRRC74B MSC-AS1 A2ML1-AS2 CLMAT3 SLC6A6 SLC45A3 MIR4324 RNU6-384P REPIN1 MKNK2 RIN1 FAH GLRX3 C1orf116 TYK2 DNAJC14 MAP3K8 KIF2C RAPGEFL1 GMPS LINC00028 RNU6-213P RNY3P15
NKAIN4 GMPPA C22orf46P PTPRB TXNDC2 TRIM38 TCN1 ARFGAP1 MBOAT1 LHFPL6 ZFPM1 TTLL6 RN7SL124P MIR503 VILL LILRB5 ARHGDIB RNF139-DT MIR503HG METTL27 PSAP ZWINT VAMP2 ATP6AP2 MIR424
TMEM98 CD22 AP4B1 RNU1-2 FGF13 MIR6883 DCLRE1B MIR6758 PDXK SEC14L6 RNF139 RNU5F-1 GDF15 TMEM270 LINC01990 LINC01977 ETV3 EPHA2 DRC10 CLIP2 PHF13 PDZK1IP1 HM13 TPCN1 RHAG
RIN3 EIF1B EIF1B-AS1 UCA1-AS1 FAM174C ETV1 NFE2 FNDC10 HMGN1 RNU6-450P FNBP1L MIR3188 PFKFB2 COPZ1 LINC02570 CBARP ATP5F1D MIDN ZNF774 MYBL2 CDC73 LIN37 ZNF619 PYDC1 GALNT5
H2BC12 ANKRD27 RNU6-491P JUND MIR5589 C11orf96 SND1-IT1 CDC42BPG KLHL21 ADAMTS14 ZKSCAN5 MIR5188 SKP1 RNU1-52P H2AC12 ZYX ARID1A SLC46A3 RGS3 RN7SL393P MIR1260B PLA2G12A CFAP144 HSPB1 GALNT12
MMD NOSIP TYRO3 RNA5SP36 MIR4775 PIK3CB GSN RNF225 RAD21L1 C1QTNF1 KRT81 LINC00607 HBEGF MIR3143 LINC01169 ARK2N YTHDC1 LINC01914 MICU1 CD248 C20orf202 RNU6-1105P OVCH2 NKD2 CA11
ESYT2 SMPD5 RGS9BP RNU5B-2P PADI6 CPLANE2 ALDH1B1 EDN2 MAN1B1-DT CLDN6 SLC8A2 ACVRL1 KIAA0513 RAP2C MAN1B1 HCG21 RGR FOSB RAB36 COA6 DMXL2 NOSTRIN PRR12 MIR6892 ZDHHC14
TNFRSF8 LAPTM4B SLC25A45 RNU6-44P CBLIF LINC00629 MIER3 MIR4773-1 UBC LINC02137 PEDS1 MAML2 RNU6-1248P MSI2 EVI5 H2BC10 PEDS1-UBE2V1 PLIN2 RNVU1-34 CERS6-AS1 LUC7L3 MGAT4B RN7SL586P RSPH14 MACROH2A1
CYFIP2 SFTA2 USP19 KIAA0319 LINC02079 RNA5SP265 CAV1 ITPR2 OR10G3 UGP2 UTP6 HS1BP3-IT1 RNA5SP456 MIR4296 SREBF1 U2AF1L4 RNU4-15P SQSTM1 KLHDC4 DPF3 LYRM9 SPPL2C TNFRSF12A ZNF592 LINC02332
PSENEN MID1IP1-AS1 LINC01988 MED15 KLHL22 RSPH9 HSD17B1 RNU6-826P MIR3175 CYP3A5 H3C8 TLK1 SNORD37 CYB561 LZIC NMNAT1 RNA5SP236 PDIA5 MTFR2 BNIP5 RAP2C-AS1 GPR68 CPT2 ZNF276 MLXIP
IRGC RIPPLY2 MIR1181 CPEB1 LLPH TMEM94 BLCAP RDH8 LLPH-DT FKBP6 GUK1 TRIM50 SLC12A9-AS1 HIPK1 CENPS-CORT LGALS8 LOXL2 IRF2BPL MMP25 VPS9D1 AKAP12 RNA5SP121 LILRB2 SIGLEC6 RN7SKP15
RN7SL804P KRTDAP HIPK1-AS1 LINC01962 SLFN13 RNU6-15P CENPS HINT3 SPAAR CEACAM19 ST6GALNAC2 ACOT9 RPL18 ANKRD61 ATF4 FRMD8 LINC02370 ANGPTL4 AFP ZNF114 SPHK2 ANKRD9 FGF1 ZMIZ1 MIR6820
PPP2R2D CGN PTTG1IP ZNF684 H2BC13 CPEB1-AS1 TMPRSS5 LRIT1 TM4SF1 RN7SL181P TRIB1 LINC00837 RNU7-38P HEYL TM4SF1-AS1 MEF2B MIR4752 TEX21P H2AC13 ATP6V1B1 ARHGAP33 MID1IP1 C1QTNF1-AS1 NSD1 MRPL55
ACRBP PHF1 RNA5SP124 TOMM40 IGFLR1 CRIPTO RASGEF1A MIR3616 SIRPB2 PACC1 HEMGN RHOH RNY4P16 ASPRV1 LINC02517 STARD7 RN7SL494P NT5C1A LINC02569 GASAL1 RIPPLY3 MIR4257 LINC00184 MCCC1 PDP1
TLCD1 TIGD3 LINC02901 THAP5 PSCA BLOC1S4 BRMS1 PSMB8 ZMIZ1-AS1 PNPLA8 EEF2 MPPE1 RAB11FIP1 STARD7-AS1 PGD DNAJB9 EPAS1 ACE PDCD1LG2 SNORA74C-1 EIF3F DNAJC16 ZNF518A KCTD13 CAP1
RN7SL377P B4GALNT4 C10orf143 PSMB9 CASP9 NUDT7 PSMB8-AS1 MIR454 RNU6-436P HMBS NR2C2AP LINC02029 COL5A3 RNU6-938P NPLOC4 TRIM69 LINC01072 HGS MTHFD2L EXOSC4 MIR4732 ACSL6 FLVCR2 IRAK1 C3orf86P
MIR718 DEFB124 PIWIL2 IQCN ADGRA2 ENTPD1 MIR144 IFNAR2 NFYC-AS1 FCRL4 CYB5R2 RN7SKP269 H3C10 MIR451A KCNH2 SBSN RNU6-476P OR10H1 RN7SKP225 MAG NT5DC3 MIR3200 CHD2 RN7SKP197 ARL16
NFYC FNIP1 GMNN RNY1P12 EBP RTL8B LINC01287 PFN1 PRKAB1 SNORA24B ZNF74 RPL10 GAPVD1 HRCT1 FLOT2 ZNF121 SEC11A NEK8 ZNF620 SYNGR2 RPS3 DCTN6 ANO6 DAD1 MIR6847
GPBP1 LINC02028 NPR1 LINC01399 ARHGAP12 DCAF4 MIR6502 GUCY2EP TPX2 HOPX CRCT1 TRABD2A ADAMTSL4 REM1 MYOM1 POLR3K LINC01517 B4GAT1 RNU7-67P SNORD118 CTNNBIP1 MIR6088 ENO3 RNU6-810P VAX2
CLDN9 HINFP RN7SKP232 CALR3 SNORD15A LINC02166 GRB10 SOST OPN3 C19orf44 MIR146B LINC00431 ATAD2 LINC01754 SNRNP25 CEP295NL SAXO6 GALK1 GSTP1 SUSD1 SUPT7L RNU6-273P SACK1E ARF6 RNU6-726P
ATF7IP SLC12A7 C1orf35 LIF-AS1 RNU7-186P LYPD3 NTAQ1 MIR5692B RNA5SP442 MIR3150BHG SLC4A1AP CAMTA2 MIR4754 MIR3150B TMSB10 ACP2 OXER1 MIR3678 SALL2 UBAP1 CCL24 MMP19 EFNA2 TBL2 TOR3A
GET1 MMP9 LSR LILRA1 ROPN1L SNORD4B RPS5 AGFG1 STON1 THAP3 GRB2 ERRFI1 LINC01298 UBA6-DT ROPN1L-AS1 SNORD42A LRRC8B NR1H3 ENTPD2 MIR548S UBA6 OASL ZNF789 PFN3 RN7SL128P
MIR3189 NNAT RN7SL149P PLEKHF1 MIR1229 MIR5010 NADK2-AS1 STON1-GTF2A1L MIR3202-1 LINC02150 GPAA1 PIEZO1 NCS1 RNU4-90P MIR29B2 RN7SL567P RGS14 ATP11A CEACAM16 LRRC2 DUT NLRP10 USP41P GPR32 EID1
OR2V2 SNORD4A CLIP1 SNORD38C FEM1A TMEM107 MMP23B RNU6-318P MIR29C SUZ12 TYW1B LUCAT1 SCARB1 MIR4717 SYNJ2 RNU4-41P MIR765 SMAD6 ANP32B OR10D3 UFSP1 MIR26A2 ENTPD1-AS1 M1AP H2AC14
TAP2 MIR4260 RN7SKP21 LCE5A ARFGEF1 MIR4326 RN7SKP166 H2BC14 ACSF2 RNASE12 TRAK1 MRFAP1L1 TAF11 LINC00334 GAPDHS RNA5SP184 LRBA LINC00858 ERCC1 MSS51 RNU4-9P RHOBTB1 TRAC UBE4B CHRNB3
LSM4 RN7SL513P PGPEP1 ECE1 TNFAIP6 PITPNM2 SERTAD3 ZNF775 RNA5SP218 CUEDC2 ANKRD60 LILRA6 DHDDS SNORD15B RFC4 QPRT COX6B1 GRK6 RNA5SP449 RN7SL862P LINC01354 RNPEP DHRS13 ASIC4 RN7SL230P
MIR187 SNORD42B GOT1L1 ANKS1A FAM222B ZBTB48 RNU5F-4P WDR18 USP12-AS1 ESYT3 LINC01386 AQR PRR3 ERAL1 ANKRD40 RPAP1 GPR155 MSC NLRC5 ZNF175 CEBPB ELOA GJC2 SPART LINC02278
GNL1 SRSF4 MTHFD1 RNU6ATAC22P WSPAR BTBD2 SENP5 TMBIM4 FAM131C MIR1278 ACSM1 KIF13A CNOT6 PRRT3 TEX14 RPL23A IFITM3 MIR6867 NRBF2 MIR940 MIR4734 LINC02603 IGF2BP1 CEBPB-AS1 EGFLAM-AS4
DCTN2 NPRL3 RN7SKP281 PRKACB ESR2 SCARF2 CLEC11A RFC2 MIR3196 LINC00881 CDK10 CTNND1 TCP10L STX1B TRAJ1 ST8SIA6 RAD51C ITGB3 MARVELD1 LINC01975 MYCBPAP KPNA6 LTC4S HAUS4 DAPP1
RNU2-58P RNU6-1247P IQGAP1 MIR4707 SH3GL1 RNU6-604P KRAS NCAN MIR422A ETS2 INMT SOS1 RNF43 CHD5 COASY GAST MIR4662B SH3BP5 RNU6-454P RAB34 GPX6 ZCCHC8 ZNF384 SCYL1 NOM1
ZNF837 MIR3677 PTGR2 SIGLEC11 RN7SKP150 RN7SKP186 COMTD1 ZMYM2 NTRAS ILF2 CLDN24 RNU2-62P TRAJ2 NDUFA7 SET ZBTB20-AS5 NUCB1-AS1 GPR20 RPS28 MIRLET7A3
